ADAT1
Homo sapiens, miEAA, miRTarBase mature

microRNAs (34):
hsa-miR-125a-3p, hsa-miR-129-5p, hsa-miR-134-5p, hsa-miR-23a-5p, hsa-miR-23b-5p, hsa-miR-3118, hsa-miR-3119, hsa-miR-3190-5p, hsa-miR-378a-5p, hsa-miR-3934-5p, hsa-miR-4282, hsa-miR-4506, hsa-miR-4524b-3p, hsa-miR-4681, hsa-miR-4701-5p, hsa-miR-4722-5p, hsa-miR-4763-5p, hsa-miR-4768-3p, hsa-miR-5001-3p, hsa-miR-5002-3p, hsa-miR-520a-5p, hsa-miR-525-5p, hsa-miR-5690, hsa-miR-588, hsa-miR-6746-5p,
hsa-miR-6747-3p, hsa-miR-6771-5p, hsa-miR-6778-3p, hsa-miR-6790-3p, hsa-miR-6821-3p, hsa-miR-6894-3p, hsa-miR-764, hsa-miR-8055, hsa-miR-92b-3p
